positive regulation of distal tip cell migration (GO:1903356)
Caenorhabditis elegans, WormEnrichr library GO Biological Process 2018

Set type: genes annotated to a Gene Ontology biological process

Genes (15):
bar-1, ced-1, ced-10, ced-12, ced-2, ced-5, ced-6, ced-7, egl-20, gsk-3, mom-5, pat-3, pat-4, rig-6, unc-112
